Organism: Mus musculus
Source: Mouse Genome Informatics, Mammalian Phenotype annotations of single-gene genotypes

Genes whose perturbation gives this phenotype (24):
- Bag5 (BCL2-associated athanogene 5): Bag5<em1Asay>/Bag5<em1Asay> PMID:35044787
- Calm1 (calmodulin 1): Calm1<em1Allg>/Calm1<+> PMID:37589122
- Calm2 (calmodulin 2): Calm2<em1Allg>/Calm2<+> PMID:37589122
- Camk2n1 (calcium/calmodulin-dependent protein kinase II inhibitor 1): Camk2n1<em1Lyg>/Camk2n1<em1Lyg> PMID:33746041
- Casq2 (calsequestrin 2): Casq2<tm1Jse>/Casq2<tm1Jse> PMID:17607358; Casq2<tm2Jse>/Casq2<tm2Jse> PMID:17607358; Casq2<tm1.1Sgp>/Casq2<tm1.1Sgp> PMID:18583715
- Des (desmin): Des<tm1.1Ccrs>/Des<tm1.1Ccrs> PMID:25394388; Des<tm1.1Ccrs>/Des<+> PMID:25394388
- Dsg2 (desmoglein 2): Dsg2<tm1d(EUCOMM)Wtsi>/Dsg2<tm1d(EUCOMM)Wtsi> PMID:27170944; Dsg2<em1Spin>/Dsg2<em1Spin> PMID:36268721; Dsg2<em1Spin>/Dsg2<+> PMID:36268721
- Gja1 (gap junction protein, alpha 1): Gja1<M1Jrt>/Gja1<+> PMID:16155213; Gja1<tm2(Gjb1)Kwi>/Gja1<+> PMID:10996788; Gja1<tm3(Gja5)Kwi>/Gja1<tm3(Gja5)Kwi> PMID:10996788; 1 more
- Hrc (histidine rich calcium binding protein): Hrc<tm1.1Desa>/Hrc<tm1.1Desa> PMID:28859293
- Kcna1 (potassium voltage-gated channel, shaker-related subfamily, member 1): Kcna1<tm1Tem>/Kcna1<tm1Tem> PMID:20392939
- Kcne5 (potassium voltage-gated channel subfamily E regulatory subunit 5): Kcne5<tm1Lex>/Y PMID:30289750; Kcne5<em1Mdcb>/Y PMID:30289750
- Mecp2 (methyl CpG binding protein 2): Mecp2<tm1.1Bird>/Y PMID:28159985; Mecp2<tm1.1Bird>/Mecp2<+> PMID:28159985; Mecp2<tm2Bird>/Y PMID:28159985
- Mto1 (mitochondrial tRNA translation optimization 1): Mto1<Gt(G019A03)Wrst>/Mto1<Gt(G019A03)Wrst> PMID:25506927
- Nebl (nebulette): Nebl<tm1.1Epu>/Nebl<tm1.1Epu> PMID:33861145
- Nhlh1 (nescient helix loop helix 1): Nhlh1<tm1Irk>/Nhlh1<tm1Irk> PMID:12077327
- Nos1ap (nitric oxide synthase 1 (neuronal) adaptor protein): Nos1ap<tm1Tsso>/Nos1ap<tm1Tsso> PMID:27170476
- Obscn (obscurin, cytoskeletal calmodulin and titin-interacting RhoGEF): Obscn<tm1.1Geno>/Obscn<tm1.1Geno> PMID:28630914
- Ppp1r13l (protein phosphatase 1, regulatory subunit 13 like): Ppp1r13l<tm1.1Xlu>/Ppp1r13l<tm1.1Xlu> PMID:25691752
- Rangrf (RAN guanine nucleotide release factor): Rangrf<tm1.1Tke>/Rangrf<tm1.1Tke> PMID:35533905
- Ryr2 (ryanodine receptor 2, cardiac): Ryr2<tm1Slh>/Ryr2<+> PMID:16873551; Ryr2<tm2.1Wex>/Ryr2<tm2.1Wex> PMID:21098440; Ryr2<tm2Hhv>/Ryr2<+> PMID:23152493
- Scn1a (sodium channel, voltage-gated, type I, alpha): Scn1a<tm1.1Kzy>/Scn1a<+> PMID:24155976
- Scn5a (sodium channel, voltage-gated, type V, alpha): Scn5a<tm1.1Iba>/Scn5a<+> PMID:30144447
- Sp4 (trans-acting transcription factor 4): Sp4<tm1Krc>/Sp4<tm1Krc> PMID:11007485
- Tecrl (trans-2,3-enoyl-CoA reductase-like): Tecrl<em1Bcgen>/Tecrl<em1Bcgen> PMID:35577932

Phenotype: ventricular premature beat
a heartbeat is initiated by abnormal electrical activation originating in the heart ventricles rather than by the sinoatrial node, the normal heartbeat initiator, before a normal heartbeat would occur
Identifier: MP:0009732
Synonyms: premature ventricular contraction; VEB; ventricular ectopic beat; ventricular ectopics; ventricular extrasystole; ventricular premature contraction
Parent terms: is a ventricular arrhythmia
